# propionyl-CoA metabolic process

Organism: Macaca mulatta
Source: Gene Ontology annotations
Aspect: biological process
Evidence codes: IEA electronic annotation

The chemical reactions and pathways involving propionyl-CoA.

Genes annotated directly (1):
- NUDT7 (nudix hydrolase 7): involved in, IEA

Further genes annotated to more specific terms (1):
- MMUT (methylmalonyl-CoA mutase)

Identifier: GO:1902858
Synonyms: propionyl-CoA metabolism
Parent terms: is a fatty-acyl-CoA metabolic process
Child terms with annotated genes: propionyl-CoA catabolic process (2)
